Organism: Homo sapiens
Source: ChEA3 tissue library, breast
Content: genes co-expressed with the factor in samples of this tissue

Co-expressed genes (300):
F2 APOF CFHR4 ACOT12 C3P1 CYP4A22 SERPINA4 CYP8B1 HABP2 ITIH3 APOA2 CYP2E1 SLC2A2 CPB2 SLC39A5 HGFAC CYP1A2 AGXT CFHR2 APCS HAO1 ITIH1 PRAP1 A1CF SLC28A1
CYP4A11 BAAT HRG APOB KNG1 HAO2 HJV SLC22A1 OTC AHSG PAH APOH TFR2 ALDOB CYP3A4 CFHR5 APOA5 CFHR3 SLC22A7 TTR GC BHMT RP11-468N14.3 RP4-608O15.3 F13B
ITIH4 APOA1 APOC3 SERPINC1 ALB VTN FETUB AFM C9 MBL2 G6PC1 F11 UGT2B27P ADH1A ITIH2 ANGPTL3 FGL1 C8A SLCO1B1 C4BPA OIT3 PLG MTND4P20 GSTA2 CYP2C8
C8B KLKB1 APOA4 AMBP CYP2C9 FGA UGT1A9 SERPIND1 UGT2B10 SULT2A1 UGT1A4 MAT1A HSD17B6 GDF2 NR1H4 SERPINA7 CFHR1 SRD5A2 DPYS RP1-81D8.4 SLC17A1 C6 CPN1 AKR1C4 SLC25A47
MTTP CYP2C18 IGFALS FTCD ASPDH ADH6 AC254560.1 PROC SDS SLC38A4 INHBC UGT2B7 CRYAA FABP1 GCGR AADAC RTP3 ADH1C ADH4 PLGLA PCK1 ASGR2 F9 SERPINF2 DMGDH
CREB3L3 PON1 SERPINA11 ETNPPL SLC10A1 UGT1A3 HP FGG FGB PIPOX SLC6A1 HPX CH507-152C13.3 ALDH8A1 ABCG8 ABCB4 SARDH CYP2D6 ACSM5 KDM8 GYS2 RP11-407N17.3 PLGLB2 SLC38A3 C5
HAL FYTTD1P1 PKLR RP11-400G3.5 GLS2 ANGPTL6 A1BG SLC17A2 CYP2A13 HPR TDO2 ANG PROZ ORM1 RP11-445P17.6 C8G F12 AC009963.3 TTPA HAAO CYP4F2 SERPINA10 MASP2 UGT1A1 DAO
ABCB11 FCN3 SAA4 GNMT APOC4-APOC2 DKKL1P1 OGDHL ACSM2B APOM UPP2 UGT2B15 RP11-146D12.5 SLC17A3 MASP1 IGFBP1 HSD17B13 CLDN2 MBL3P MOGAT2 CASQ2 TM4SF5 SMLR1 APOC2 SLC6A12 CYP11B2
CYP2C19 TMEM220 OR8A1 TKTL2 RP5-966M1.6 GBA3 RP11-47G4.1 PZP CTXND1 GLYATL1 CTD-2114J12.1 AGXT2 ACMSD GLYCTK PRM2 UPB1 CYP2B6 BTBD10P1 FMO3 GLYAT HYAL1 HNRNPH1P2 ESPNL ACSM2A HNF4A
NYNRIN FCN2 CLRN3 TMPRSS6 TNFRSF8 GCKR DBX1 SLC27A5 GJB1 PPP1R3G SOX8 RBP4 AKR1D1 KRT3 SLC22A25 OR8D2 EHHADH ALDH1L1 PPP2R2B RBP3 PPY SLC6A13 KHK ARG1 RP11-10G12.2
SLC47A1 FAM151A TRBV29OR9-2 FAM153CP APOC4 RP11-566K19.8 RHBG CPN2 GBP7 UGT2A3 QRFP ENPP7 OR8A3P ANAPC1P1 RP11-758I14.2 OTP KRT17P8 OR13J1 ACTL7A CFL1P8 RP11-1166P10.6 AGT IL27 ONECUT1 TM6SF2
RP4-673D20.3 PRM3 MYBPC3 FAM32BP TRBV11-3 HSD11B1 JPH3 RDH16 MYO1H CYP4F11 SEMA4G RP11-350E12.5 RP11-163O19.11 ABCC6 BSN HTR1A SSTR3 FGD2 PITX3 CDH16 SLC5A11 STOML1 AOC4P DNAH17 SLC6A2

Transcription factor: NR1I2 (nuclear receptor subfamily 1 group I member 2)
